Organism: Mus musculus
Source: miEAA, NPInter mature

microRNAs (1):
mmu-miR-6240

microRNA set: 4930463O16Rik
